GO term: long-chain fatty acid omega-1 hydroxylase activity
Species: Homo sapiens
Database: Gene Ontology annotations
Description: Catalysis of the reaction: an (omega-1)-ethyl long-chain fatty acid + O2 + reduced [NADPH-hemoprotein reductase] = an (omega-1)-hydroxy-long-chain fatty acid + H+ + H2O + oxidized [NADPH-hemoprotein reductase. A long-chain fatty acid has an aliphatic tail containing 13 to 22 carbons.
Identifier: GO:0120319
Parent terms: is a fatty acid omega-1 hydroxylase activity
Aspect: molecular function
Evidence codes: IDA direct assay

Genes annotated directly (4):
- CYP1A1 (cytochrome P450 family 1 subfamily A member 1): enables, IDA PMID:18577768
- CYP2C19 (cytochrome P450 family 2 subfamily C member 19): enables, IDA PMID:18577768
- CYP2E1 (cytochrome P450 family 2 subfamily E member 1): enables, IDA PMID:18577768
- CYP4F3 (cytochrome P450 family 4 subfamily F member 3): enables, IDA PMID:18577768
